Kidney Calculi
Mus musculus, Rat Genome Database disease ontology annotations

Stones in the KIDNEY, usually formed in the urine-collecting area of the kidney (KIDNEY PELVIS). Their sizes vary and most contains CALCIUM OXALATE.

Identifier: DOID:9002315
Synonyms: kidney calculus; Kidney Stone; Kidney Stones; Nephrolith; Renal Calculi; renal calculus
Parent terms: is a calcium oxalate nephrolithiasis; is a Urinary Calculi
Evidence codes: IDA direct assay; IEP expression pattern; ISO sequence orthology

Genes annotated directly (29):
- Ephb4 (Eph receptor B4): ISO from ClinVar PMID:25741868
- Kcnj1 (potassium inwardly-rectifying channel, subfamily J, member 1): ISO from ClinVar PMID:10611379
- Bglap (bone gamma carboxyglutamate protein): IDA PMID:12674322
- Cd44 (CD44 antigen): ISO PMID:16850024
- Slc34a3 (solute carrier family 34 (sodium phosphate), member 3): ISO from ClinVar PMID:16358214
- Clcn5 (chloride channel, voltage-sensitive 5): ISO from ClinVar PMID:24081861
- Mpo (myeloperoxidase): ISO PMID:18022927
- Mgp (matrix Gla protein): ISO PMID:10460895
- Gstp1 (glutathione S-transferase, pi 1): ISO from CTD PMID:24360074
- F2 (coagulation factor II): susceptibility, ISO PMID:21067798
- Agxt (alanine-glyoxylate aminotransferase): ISO from ClinVar PMID:10541294
- Trpm7 (transient receptor potential cation channel, subfamily M, member 7): ISO from CTD PMID:24291744
- Ca2 (carbonic anhydrase 2): ISO PMID:10977795
- Adamts2 (ADAM metallopeptidase with thrombospondin type 1 motif 2): ISO from ClinVar PMID:25741868
- Col4a4 (collagen, type IV, alpha 4): ISO from ClinVar PMID:12028435
- Cat (catalase): ISO from CTD PMID:24360074
- Atrx (ATRX, chromatin remodeler): ISO from ClinVar PMID:10632111
- Slc3a1 (solute carrier family 3, member 1): ISO from ClinVar PMID:18947684
- Abcc6 (ATP-binding cassette, sub-family C member 6): ISO from ClinVar PMID:10811882
- Ifng (interferon gamma): IEP PMID:21514417
- Spp1 (secreted phosphoprotein 1): IDA PMID:16105024; ISO from CTD PMID:10890885; ISO PMID:15954903; 1 more
- Slc25a25 (solute carrier family 25 (mitochondrial carrier, phosphate carrier), member 25): ISO from ClinVar
- Aire (autoimmune regulator): ISO from ClinVar PMID:25741868
- Col2a1 (collagen, type II, alpha 1): ISO from ClinVar PMID:15895462
- Sod1 (superoxide dismutase 1, soluble): ISO from CTD PMID:24360074
- Cldn14 (claudin 14): ISO from CTD PMID:19561606
- Hoga1 (4-hydroxy-2-oxoglutarate aldolase 1): ISO from ClinVar PMID:21896830
- Pomc (pro-opiomelanocortin-alpha): ISO from CTD PMID:1324751
- Slc34a1 (solute carrier family 34 (sodium phosphate), member 1): ISO from ClinVar PMID:16199547
